# glucose-6-phosphate dehydrogenase activity

Organism: Bos taurus
Source: Gene Ontology annotations
Aspect: molecular function
Evidence codes: IBA biological aspect of ancestor; IEA electronic annotation

Catalysis of the reaction: D-glucose 6-phosphate + NADP+ = D-glucono-1,5-lactone 6-phosphate + NADPH + H+.

Genes annotated directly (2):
- G6PD (glucose-6-phosphate dehydrogenase): enables, IEA
- SPSB1 (splA/ryanodine receptor domain and SOCS box containing 1): enables, IEA; IBA

Identifier: GO:0004345
Synonyms: 6-phosphoglucose dehydrogenase activity; D-glucose 6-phosphate dehydrogenase activity; G6PDH; glucose 6-phosphate dehydrogenase (NADP) activity; glucose-6-phosphate 1-dehydrogenase activity; NADP-dependent glucose 6-phosphate dehydrogenase activity
Parent terms: is a oxidoreductase activity, acting on the CH-OH group of donors, NAD or NADP as acceptor
